Protein o-fucosylation (POFUC)
Drosophila melanogaster, FlyBase metabolic pathways

Identifier: FBgg0002105
Parent terms: subgroup of Protein o-glycosylation (POGLY)

Members (3):
- O-fut1 (O-fucosyltransferase 1)
- O-fut2 (O-fucosyltransferase 2)
- fng (fringe)
